# Rbm34

Organism: Mus musculus
Source: miEAA, miRTarBase mature

microRNAs (26):
mmu-miR-876-5p, mmu-miR-290a-5p, mmu-miR-329-3p, mmu-miR-706, mmu-miR-298-5p, mmu-miR-495-3p, mmu-miR-362-3p, mmu-miR-3472, mmu-miR-3089-5p, mmu-miR-5106, mmu-miR-709, mmu-miR-674-5p, mmu-miR-690, mmu-miR-1192, mmu-miR-3082-5p, mmu-miR-1195, mmu-miR-339-5p, mmu-miR-3473d, mmu-miR-5107-5p, mmu-miR-292a-5p, mmu-miR-10b-5p, mmu-miR-10a-5p, mmu-miR-804, mmu-miR-3473c, mmu-miR-1199-5p,
mmu-miR-665-3p
